Organism: Sus scrofa
Source: Gene Ontology annotations
Aspect: cellular component
Evidence codes: IEA electronic annotation

Genes annotated directly (1):
- GAA (alpha glucosidase): is active in, IEA

GO term: autolysosome lumen
The volume that is enclosed within the autolysosome single-membrane.
Identifier: GO:0120282
Parent terms: is a vacuolar lumen; part of autolysosome
